GO term: negative regulation of interleukin-5 production
Species: Canis lupus familiaris
Database: Gene Ontology annotations
Description: Any process that stops, prevents, or reduces the frequency, rate, or extent of interleukin-5 production.
Identifier: GO:0032714
Synonyms: down regulation of interleukin-5 production; down-regulation of interleukin-5 production; downregulation of interleukin-5 production; negative regulation of IL-5 production
Parent terms: is a negative regulation of cytokine production; is a regulation of interleukin-5 production
Regulates: negatively regulates interleukin-5 production
Aspect: biological process
Evidence codes: IEA electronic annotation

Genes annotated directly (1):
- LEF1 (lymphoid enhancer binding factor 1): involved in, IEA
